# BNC1 (basonuclin zinc finger protein 1)

Organism: Homo sapiens
Source: ChEA3 tissue library, innate immunity
Content: genes co-expressed with the factor in samples of this tissue

Co-expressed genes (300):
TAGLN, KRT8, HSPB8, LRRN4, KRT18, DSC3, HAPLN1, KRT19, NID2, NPPB, ARSI, PAPPA, TEK, HOXC8, CCN1, ADAMTS19, TYRP1, FOXC2, KRT7, GATA4, HMGA2, BDKRB1, HOXB9, PITX2, PEAR1,
GDF6, FOXL1, NNMT, TFPI2, TBX3, FRMD6, SSTR1, GPR87, KDELR3, SOD3, LUM, TSPAN8, ACTA2, JPH2, PHLDB2, HAND1, DLC1, TBX2, PXDN, CREB3L1, MFGE8, SERPINE1, GPX8, CPA4, KISS1,
CNN1, ITGA2, EVA1A, TMEM200A, VEGFC, ADAMTS12, NPNT, GDF2, HOXD10, TRABD2B, ADGRL4, LOX, AC004231.7, MYOCD, DKK1, PARVA, SERPINH1, MYRF, CTHRC1, CDH11, FBLIM1, GATA6, ADGRG6, COLEC10, RGS5,
CD248, NRK, MXRA8, FSHR, NKX2-5, KDR, LAYN, GKN1, ITGA1, HAND2, CPZ, CHSY3, RSPO3, CAVIN1, MAGEA2B, MYL9, CCDC80, IL33, CHRM2, SLC22A3, ACTC1, PRSS35, FDCSP, DSP, NTF3,
SYDE1, RP11-411G2.1, EFEMP2, ACTG2, F2RL2, FOXD1, ADAMTS1, BMP4, LMCD1, CCN2, MYCT1, SLCO2A1, AJUBA, THY1, OR10Y1P, TRIM55, IL11, THSD1, FKBP10, MSRB3, SH2D4A, HOXD9, PDGFRB, AADAC, SCARF2,
SPRR2F, ARSJ, TPM1, OR51B4, AQP1, LURAP1L, COL18A1, KRTAP2-3, GPC6, HOXC6, ANKRD1, BMPER, RAB27B, MYL7, VTN, ADAMTS9, HSPG2, NGF, TCIM, VASN, CCN4, LAMB1, IGFBP7, GNG11, TGFB1I1,
MFAP5, MGARP, SHC1, GPR176, FGF5, ANXA10, CRLS1, PDGFRA, RP11-468N14.7, CLMP, LMO7, MAGEA2, MAB21L2, FBN1, ANXA8, FST, ZSWIM5P3, MFAP2, C1R, OSMR, ITGB1, SOX17, WNT2, RPL29P19, OR10A6,
PCOLCE, PTHLH, HOXC9, FBLN2, C1S, PRSS23, FBN2, LRIG3, COL16A1, EGFLAM, SERTM2, RP11-415I12.2, CALD1, FLT1, DDR2, RECK, LOXL1, LOXL2, IL6ST, RP11-1059L18.1, LAMC2, AMOTL2, IKBIP, UBD, PAMR1,
SVEP1, MYLK, JCAD, CFH, SRPX2, IL32, BMP10, CKAP4, TEAD3, EGFL6, COL15A1, EHD2, HEG1, BMP2, BGN, NPY, FSTL1, TMEM98, TPM2, PTGFR, HSPB2, POSTN, SH2D5, SERPINE2, KRT8P8,
HOXD13, CMKLR2, PDE5A, ODAM, FAM114A1, ERRFI1, BDNF, P3H3, FAP, IGF2, PRDX6, HSPB6, TPBG, PRRX1, RHOD, LIMS4, FKBP14, PHOX2A, MME, MEDAG, APCDD1L, TRAM2, HOXD11, AFAP1L2, FHL2,
GULP1, ROR2, MAGEA3, RGS4, DCN, SYNPO, FGF2, FMOD, RSPO4, S100A16, OR2I1, TMPRSS11E, IFNWP19, FILIP1L, SLIT3, CACNG6, DSTN, RRAS2, CXCL12, CRIM1, FERMT2, SACK1B, STC2, RP11-468N14.6, RP11-27G13.4,
YIPF5, TM6SF2, HSPB2-C11orf52, HOXB6, MCFD2, CXCL10, ARF4, LCN1, SLC7A2, PENK, DCBLD1, GALNT10, MEST, ARHGAP23, RBPMS, RASGRF2, NLRP10, FERMT1, FGF7, PLOD2, TWIST2, PSG9, F2R, SLC7A4, MCAM
